Organism: Homo sapiens
Source: miEAA, miRTarBase mature

microRNAs (63):
hsa-miR-1184 hsa-miR-1208 hsa-miR-1908-5p hsa-miR-214-5p hsa-miR-217-5p hsa-miR-2355-5p hsa-miR-24-3p hsa-miR-3187-3p hsa-miR-3190-5p hsa-miR-3194-3p hsa-miR-3194-5p hsa-miR-323a-5p hsa-miR-335-5p hsa-miR-3675-3p hsa-miR-383-3p hsa-miR-3926 hsa-miR-3934-5p hsa-miR-4284 hsa-miR-4418 hsa-miR-4435 hsa-miR-4482-3p hsa-miR-4684-5p hsa-miR-4701-5p hsa-miR-4757-5p hsa-miR-4768-3p
hsa-miR-4786-5p hsa-miR-509-3-5p hsa-miR-509-5p hsa-miR-5189-3p hsa-miR-541-3p hsa-miR-548s hsa-miR-5691 hsa-miR-588 hsa-miR-642b-5p hsa-miR-651-5p hsa-miR-6514-3p hsa-miR-654-5p hsa-miR-663a hsa-miR-665 hsa-miR-6728-3p hsa-miR-6741-5p hsa-miR-6744-3p hsa-miR-6748-5p hsa-miR-6761-5p hsa-miR-6769a-5p hsa-miR-6769b-5p hsa-miR-6771-3p hsa-miR-6787-5p hsa-miR-6800-3p hsa-miR-6805-3p
hsa-miR-6807-3p hsa-miR-6811-3p hsa-miR-6847-3p hsa-miR-6849-3p hsa-miR-6858-3p hsa-miR-7156-3p hsa-miR-7159-3p hsa-miR-744-5p hsa-miR-769-5p hsa-miR-7977 hsa-miR-876-3p hsa-miR-9-5p hsa-miR-92a-2-5p

microRNA set: VPS8
